Organism: Mus musculus
Source: TFLink, small-scale evidence

Targets (47):
- Agtr2 (angiotensin II receptor, type 2): inferred by curator [TRED]; PMID 17202159
- Bdkrb1 (bradykinin receptor, beta 1): inferred by curator [TRED]; PMID 17202159
- Btk (Bruton agammaglobulinemia tyrosine kinase): inferred by curator [TRED]; PMID 17202159
- Ca5a (carbonic anhydrase 5A): inferred by curator [TRED]; PMID 17202159
- Cbx2 (chromobox 2): inferred by curator [TRED]; PMID 17202159
- Ccnd2 (cyclin D2): inferred by curator [TRED, TRRUST]; PMID 17202159, 29087512, 9339900, 23989931
- Cd5 (CD5 antigen): inferred by curator [TRED]; PMID 17202159
- Cdk1 (cyclin dependent kinase 1): chromatin immunoprecipitation assay, inferred by curator [GTRD, TRED]; PMID 27924024, 17202159
- Crisp1 (cysteine-rich secretory protein 1): inferred by curator [TRED]; PMID 17202159
- Dusp6 (dual specificity phosphatase 6): chromatin immunoprecipitation assay, inferred by curator [GTRD, TRRUST]; PMID 29087512, 27924024, 20346941
- Erbb2 (erb-b2 receptor tyrosine kinase 2): inferred by curator [TRRUST]; PMID 10655108, 29087512
- Fgfr1 (fibroblast growth factor receptor 1): chromatin immunoprecipitation assay, inferred by curator [GTRD, TRED]; PMID 27924024, 17202159
- Fgfr2 (fibroblast growth factor receptor 2): inferred by curator [TRED]; PMID 17202159
- Fgfr3 (fibroblast growth factor receptor 3): inferred by curator [TRED]; PMID 17202159
- Fgfr4 (fibroblast growth factor receptor 4): inferred by curator [TRED]; PMID 17202159
- Gba1 (glucosylceramidase beta 1): inferred by curator [TRED]; PMID 17202159
- Gpx5 (glutathione peroxidase 5): inferred by curator [TRED, TRRUST]; PMID 17202159, 29087512, 9444656
- Hfe (homeostatic iron regulator): inferred by curator [TRED]; PMID 17202159
- Krt8 (keratin 8): inferred by curator [TRED]; PMID 17202159
- Ldb1 (LIM domain binding 1): inferred by curator [TRED]; PMID 17202159
- Madcam1 (mucosal vascular addressin cell adhesion molecule 1): inferred by curator [TRED]; PMID 17202159
- Man2b1 (mannosidase 2, alpha B1): inferred by curator [TRED]; PMID 17202159
- Mmp13 (matrix metallopeptidase 13): inferred by curator [TRED]; PMID 17202159
- Mmp2 (matrix metallopeptidase 2): inferred by curator [TRED]; PMID 17202159
- Mmp3 (matrix metallopeptidase 3): inferred by curator [TRED, TRRUST]; PMID 9573048, 17202159, 29087512
- Mmp7 (matrix metallopeptidase 7): inferred by curator [TRRUST]; PMID 11158322, 29087512
- Mmp9 (matrix metallopeptidase 9): inferred by curator [TRED, TRRUST]; PMID 17202159, 23161884, 29087512
- Mta2 (metastasis-associated gene family, member 2): chromatin immunoprecipitation assay, inferred by curator [GTRD, TRRUST]; PMID 11368903, 29087512, 27924024
- Pax8 (paired box 8): inferred by curator [TRED]; PMID 17202159
- Pcna (proliferating cell nuclear antigen): chromatin immunoprecipitation assay, inferred by curator [GTRD, TRED]; PMID 27924024, 17202159
- Plau (plasminogen activator, urokinase): chromatin immunoprecipitation assay, inferred by curator [GTRD, TRED, TRRUST]; PMID 17202159, 8570190, 29087512, 27924024
- Psen1 (presenilin 1): inferred by curator [TRED]; PMID 17202159
- Ptgs2 (prostaglandin-endoperoxide synthase 2): chromatin immunoprecipitation assay, inferred by curator [GTRD, TRRUST]; PMID 27924024, 29087512, 14976201
- Rpl32 (ribosomal protein L32): inferred by curator [TRED]; PMID 17202159
- Sat1 (spermidine/spermine N1-acetyl transferase 1): inferred by curator [TRED]; PMID 17202159
- Setd1a (SET domain containing 1A): chromatin immunoprecipitation assay, inferred by curator [GTRD, TRED]; PMID 27924024, 17202159
- Sgpp1 (sphingosine-1-phosphate phosphatase 1): inferred by curator [TRED]; PMID 17202159
- Slc26a1 (solute carrier family 26 (sulfate transporter), member 1): inferred by curator [TRED]; PMID 17202159
- Spp1 (secreted phosphoprotein 1): chromatin immunoprecipitation assay, inferred by curator [GTRD, TRED]; PMID 27924024, 17202159
- Srf (serum response factor): inferred by curator [TRED]; PMID 17202159
- T (brachyury, T-box transcription factor T): inferred by curator [TRED]; PMID 17202159
- Tert (telomerase reverse transcriptase): inferred by curator [TRRUST]; PMID 14678994, 29087512
- Tgfbr2 (transforming growth factor, beta receptor II): chromatin immunoprecipitation assay, inferred by curator [GTRD, TRRUST]; PMID 27924024, 29087512, 14976186
- Timp1 (tissue inhibitor of metalloproteinase 1): chromatin immunoprecipitation assay, inferred by curator [GTRD, TRED]; PMID 27924024, 17202159
- Twist1 (twist basic helix-loop-helix transcription factor 1): inferred by curator [TRRUST]; PMID 19383905, 29087512
- Vim (vimentin): chromatin immunoprecipitation assay, inferred by curator [GTRD, TRED, TRRUST]; PMID 17202159, 8895512, 29087512, 27924024
- Zhx1 (zinc fingers and homeoboxes 1): inferred by curator [TRED, TRRUST]; PMID 12527199, 17202159, 29087512

Transcription factor: Etv4 (ets variant 4)
